Organism: Homo sapiens
Source: Probes & Drugs

Targets (4):
- DPP9 (dipeptidyl peptidase 9): biochemical pActivity 6.18
- DPP8 (dipeptidyl peptidase 8): biochemical pActivity 5.07
- FAP (fibroblast activation protein alpha): biochemical pActivity 5.12
- DPP4 (dipeptidyl peptidase 4): inhibitor; biochemical pActivity 7.62; drug target

Compound: Dutogliptin
